Organism: Homo sapiens
Source: Harmonizome dataset GeneRIF Biological Term Annotations
Set type: biological term
Association: gene-biological term associations from literature-supported statements describing functions of genes
Measurement: association by literature curation

Genes (13):
- ALB (albumin)
- CFTR (CF transmembrane conductance regulator)
- CYP2A6 (cytochrome P450 family 2 subfamily A member 6)
- CYP2C9 (cytochrome P450 family 2 subfamily C member 9)
- CYP4F2 (cytochrome P450 family 4 subfamily F member 2)
- FKBP5 (FKBP prolyl isomerase 5)
- ORM1 (orosomucoid 1)
- ORM2 (orosomucoid 2)
- SIRT1 (sirtuin 1)
- UGT1A (UDP glucuronosyltransferase family 1 member A complex locus)
- UGT1A1 (UDP glucuronosyltransferase family 1 member A1)
- UGT1A6 (UDP glucuronosyltransferase family 1 member A6)
- VKORC1 (vitamin K epoxide reductase complex subunit 1)

Set: coumarin
